Compound: CHEMBL56438
Species: Homo sapiens
Database: Probes & Drugs

Targets (4):
- ADRA1B (adrenoceptor alpha 1B): biochemical pActivity 8.0
- HTR1A (5-hydroxytryptamine receptor 1A): biochemical pActivity 7.44
- ADRA1D (adrenoceptor alpha 1D): biochemical pActivity 9.89; cellular pActivity 9.89
- ADRA1A (adrenoceptor alpha 1A): biochemical pActivity 6.89
